KCMF1
Homo sapiens, Enrichr library BioPlex 2017

Set type: proteins that physically interact with the named protein or belong to its complex
Resource: http://bioplex.hms.harvard.edu/

Genes (15):
SARS2 VWA5A IDH2 NIPSNAP3A VEGFD TFDP3 A1BG TMEM266 CST9 ABHD10 FSTL4 TESPA1 MRS2 UBR4 CEP85
